spermatid nucleus elongation
Macaca mulatta, Gene Ontology annotations

The change in shape of the spermatid nucleus from a spherical structure to an elongated organelle, during the latter part of spermatid differentiation.

Identifier: GO:0007290
Synonyms: spermatid nuclear elongation
Parent terms: is a nucleus organization; part of spermatid nucleus differentiation
Aspect: biological process
Evidence codes: IBA biological aspect of ancestor; IEA electronic annotation

Genes annotated directly (1):
- TNP1 (transition protein 1): involved in, IBA; IEA
